Organism: Schizosaccharomyces pombe
Source: PomBase single-locus phenotype annotations

Genes whose perturbation gives this phenotype (5):
- chr4 (SEL1/TPR repeat protein1, 3-beta-glucan synthase regulatory factor Chf3/Chr4): chr4delta (deletion, microscopy) PMID:22905165
- cdc15 (F-BAR domain protein Cdc15): cdc15delta (deletion, microscopy) PMID:27898700
- tea1 (cell end marker Tea1): tea1-1 (unknown, Not assayed or wild type, microscopy) PMID:9372443; tea1delta (deletion, microscopy) PMID:17085965
- lsb1 (SH3 domain-containing protein): lsb1delta (deletion, microscopy) PMID:26542710
- hhp2 (serine/threonine protein kinase (CK1 family) Hhp2): hhp2-K41R (amino_acid_mutation, Not assayed or wild type, microscopy) PMID:29742018

Phenotype: normal protein localization to growing cell tip
A cell phenotype observed in the vegetative growth phase of the life cycle in which the localization of a protein to the growing cell tip is normal (i.e. indistinguishable from wild type).
Identifier: FYPO:0003316
Synonyms: normal protein localisation to growing cell tip; normal protein localization to growing cell end; normal protein localization to growing cell tip during vegetative growth
Parent terms: is a normal protein localization during vegetative growth
